peptidoglycan binding
Gallus gallus, Gene Ontology annotations

Interacting selectively and non-covalently, in a non-covalent manner, with peptidoglycan, any of a class of glycoconjugates found in bacterial cell walls.

Identifier: GO:0042834
Parent terms: is a glycosaminoglycan binding
Aspect: molecular function
Evidence codes: IDA direct assay; IEA electronic annotation

Genes annotated directly (5):
- JCHAIN (joining chain of multimeric IgA and IgM): contributes to, IEA
- LYSMD3 (LysM domain containing 3): enables, IEA
- NOD1 (nucleotide binding oligomerization domain containing 1): enables, IEA
- PGLYRP2 (peptidoglycan recognition protein 2): enables, IEA
- Q9PRS8: enables, IDA PMID:18258195
